Organism: Candida parapsilosis CDC317
Source: Gene Ontology annotations
Aspect: biological process
Evidence codes: IEA electronic annotation

Genes annotated directly (1):
- CPAR2_202190 (S-adenosylmethionine-dependent methyltransferase): acts upstream of or within, IEA

Further genes annotated to more specific terms (2):
CPAR2_301490, CPAR2_603750

GO term: protein methylation
The addition of a methyl group to a protein amino acid. A methyl group is derived from methane by the removal of a hydrogen atom.
Identifier: GO:0006479
Synonyms: protein amino acid methylation
Parent terms: is a protein alkylation; is a macromolecule methylation
Child terms with annotated genes: N-terminal protein amino acid methylation (1); C-terminal protein methylation (1)
